Gene set: polymorphism
Species: Homo sapiens
Database: Harmonizome dataset GeneRIF Biological Term Annotations
Set type: biological term
Association: gene-biological term associations from literature-supported statements describing functions of genes
Measurement: association by literature curation

Genes (2202):
A2M, AANAT, ABCA1, ABCA2, ABCA4, ABCB1, ABCB11, ABCB4, ABCB5, ABCC1, ABCC11, ABCC2, ABCC3, ABCC8, ABCG1, ABCG2, ABCG5, ABCG8, ABHD2, ABO, ACAA1, ACACB, ACADS, ACAN, ACAT1,
ACE, ACE2, ACKR1, ACO1, ACP1, ACSL1, ACSM1, ACSM2B, ACSM3, ACTBP2, ACTG2, ACTN3, ACVR1C, ACVRL1, ADA, ADAM10, ADAM12, ADAM17, ADAM33, ADAMTS13, ADCY10, ADCY6, ADCYAP1, ADCYAP1R1, ADD1,
ADD3, ADGRG6, ADH1B, ADH1C, ADH6, ADH7, ADIPOQ, ADIPOR1, ADIPOR2, ADIPQTL3, ADM, ADM2, ADORA2A, ADORA3, ADRA1A, ADRA2A, ADRA2B, ADRA2C, ADRB1, ADRB2, ADRB3, ADTRP, AFF2, AGER, AGRP,
AGT, AGTR1, AGTR2, AGTRAP, AGXT, AHR, AHRR, AHSG, AICDA, AIRE, AK1, AKAP10, AKAP9, AKR1B1, AKR1C3, AKT1, ALAD, ALCAM, ALDH1A1, ALDH2, ALDH5A1, ALDH7A1, ALOX12, ALOX15, ALOX5,
ALOX5AP, ALPL, AMBP, AMELX, AMHR2, AMPD1, AMY1A, ANGPT1, ANGPT2, ANKK1, ANOS1, ANXA11, ANXA2, ANXA5, AOC1, APC, APEX1, APH1A, APH1B, APIP, APLNR, APOA1, APOA2, APOA4, APOA5,
APOB, APOBEC3B, APOBEC3D, APOBEC3G, APOC1, APOC2, APOC3, APOD, APOE, APOH, APOL1, APOM, APP, AQP1, AQP2, AQP4, AQP5, AR, ARC, ARG1, ARG2, ARHGAP24, ARHGAP9, ARHGEF10, ARHGEF11,
ARID5B, ARL6IP5, ARMS2, ARNT, ARRB2, ARSA, ART1, AS3MT, ASIC3, ASIP, ASL, ASNS, ASPN, ASTN2, ATF6, ATG16L1, ATG7, ATM, ATN1, ATP1A2, ATP2A2, ATP2B1, ATP2C1, ATP6AP2, ATP6V1D,
ATP7B, ATXN8, AURKA, AURKAIP1, AURKB, AVPR1A, AVPR1B, AVPR2, AXIN2, BABAM1, BACE1, BAG6, BAK1, BANK1, BAX, BBC3, BCHE, BCL10, BCL11A, BCL2, BCL2A1, BCL2L11, BCL2L14, BDKRB2, BDNF,
BGLAP, BHMT, BIK, BIN1, BIRC5, BLK, BLMH, BLTP1, BMAL2, BMI1, BMP15, BMP4, BMP7, BMPR1A, BMPR2, BNC2, BPI, BRAF, BRAP, BRCA1, BRCA2, BRIP1, BRSK1, BSCL2, BST1,
BTBD9, BTC, BTK, BTLA, BTN2A1, BTNL2, BTRC, C1GALT1, C1GALT1C1, C1QA, C1R, C2CD4A, C2CD4B, C3, C4A, C4BPA, C5, C5AR1, C5AR2, C9, C9orf72, CA2, CA4, CA6, CACNA1A,
CACNA1C, CACNA2D2, CACNA2D3, CACNB2, CALCA, CALCR, CALHM1, CALM1, CALM3, CAMK2D, CAMK4, CAMP, CAPG, CAPN10, CARD11, CARD8, CARD9, CARTPT, CASP1, CASP10, CASP3, CASP5, CASP8, CASP9, CASQ1,
CASQ2, CASR, CAST, CAT, CAV1, CBLIF, CBR3, CBS, CCDC26, CCHCR1, CCK, CCKAR, CCKBR, CCL1, CCL18, CCL2, CCL20, CCL22, CCL26, CCL4, CCL4L2, CCL5, CCL7, CCN2, CCND1,
CCND2, CCNE1, CCNY, CCR2, CCR3, CCR5, CCR6, CCS, CD101, CD109, CD14, CD19, CD1A, CD1E, CD209, CD226, CD24, CD244, CD247, CD274, CD28, CD33, CD34, CD36, CD38,
CD4, CD40, CD40LG, CD44, CD47, CD52, CD53, CD55, CD6, CD86, CDA, CDC6, CDH1, CDH13, CDH2, CDHR5, CDKAL1, CDKN1A, CDKN1B, CDKN2A, CDKN2B, CDKN2B-AS1, CDNF, CDON, CDSN,
CDX2, CEBPA, CEBPB, CEBPD, CEL, CELF1, CENPW, CEP72, CES1, CES2, CETP, CFB, CFH, CFHR1, CFHR4, CFI, CFLAR, CFTR, CGB5, CHAT, CHDH, CHEK2, CHGA, CHGB, CHI3L1,
CHIA, CHIT1, CHKB, CHL1, CHMP2B, CHN2, CHRFAM7A, CHRM2, CHRM3, CHRM4, CHRNA3, CHRNA4, CHRNA5, CHRNA6, CHRNA7, CHRNB2, CHRNB3, CHRNB4, CIDEA, CIITA, CILP, CISH, CKM, CLCA1, CLCN1,
CLCN7, CLCNKB, CLEC16A, CLEC2D, CLEC4M, CLEC7A, CLOCK, CLPS, CLPTM1, CLPTM1L, CLU, CMA1, CMYA5, CNBP, CNDP1, CNGB1, CNOT3, CNR1, CNR2, CNSN, CNTF, CNTFR, CNTN2, CNTNAP2, COG6,
COL11A1, COL18A1, COL1A1, COL1A2, COL25A1, COL2A1, COL3A1, COL5A1, COMT, CORIN, COX11, CP, CPA4, CPB2, CPE, CPOX, CPS1, CPT1A, CPT1B, CR1, CREB1, CREBBP, CRHBP, CRHR1, CRHR2,
CRP, CRTC3, CRYAA, CRYAB, CRYGC, CRYGD, CSF1, CSF2, CSF3R, CSMD1, CSN3, CSNK1E, CSNK2A1, CST3, CTCFL, CTF1, CTH, CTLA4, CTNNB1, CTNND1, CTNND2, CTSB, CTSD, CTSS, CTSZ,
CUL3, CUX1, CX3CL1, CX3CR1, CXCL1, CXCL10, CXCL11, CXCL12, CXCL14, CXCL16, CXCL2, CXCL5, CXCL8, CXCR1, CXCR2, CXCR3, CXCR4, CXCR5, CYB561, CYBA, CYP11A1, CYP11B1, CYP11B2, CYP17A1, CYP19A1,
CYP1A1, CYP1A2, CYP1B1, CYP21A2, CYP24A1, CYP26B1, CYP27B1, CYP2A13, CYP2A6, CYP2B6, CYP2C19, CYP2C8, CYP2C9, CYP2D6, CYP2E1, CYP2F1, CYP2J2, CYP2R1, CYP2U1, CYP2W1, CYP39A1, CYP3A4, CYP3A43, CYP3A5, CYP3A7,
CYP46A1, CYP4A11, CYP4B1, CYP4F2, CYP7A1, CYP7B1, CYP8B1, CYSLTR1, CYSLTR2, DAO, DAOA, DAOA-AS1, DAPK1, DAZL, DBH, DBI, DCANP1, DCC, DCUN1D1, DDAH1, DDAH2, DDC, DECR1, DEFA5, DEFB1,
DEL22Q11.2, DELEC1, DES, DGAT1, DHCR24, DHFR, DHODH, DICER1, DIO1, DIO2, DIO3, DISC1, DKK1, DKK4, DLC1, DLG4, DLG5, DMC1, DMD, DNAAF4, DNASE1, DNASE2, DNMT1, DNMT3A, DNMT3B,
DOT1L, DPP4, DPP6, DPYD, DPYSL2, DRD1, DRD2, DRD3, DRD4, DRD5, DROSHA, DSG2, DTNBP1, DUSP10, EBF1, ECE1, ECH1, ECM1, EDN1, EDN3, EDNRA, EDNRB, EED, EFHC1, EFNA1,
EGF, EGFR, EGLN2, EGR1, EIF2B5, EIF3J, ELAC2, ELANE, ELK1, ELN, ELOVL4, ELOVL5, ELOVL6, EMX2, EN1, EN2, ENG, ENOSF1, ENPEP, ENPP1, EPAS1, EPCAM, EPHA2, EPHX1, EPHX2,
EPM2AIP1, ERAP1, ERAP2, ERBB2, ERBB3, ERBB4, ERCC1, ERCC2, ERCC3, ERCC4, ERCC5, ERCC6, ERRFI1, ESR1, ESR2, ESRRA, ESRRG, ETS1, EWSR1, EXO1, EXOC3L2, EZH2, F10, F11, F12,
F13A1, F2, F2R, F2RL1, F2RL2, F3, F5, F7, F8, F9, FAAH, FABP1, FABP2, FADS1, FADS2, FAIM2, FAM20A, FANCA, FAS, FASLG, FASN, FAT1, FBLN5, FBN1, FBXW7,
FBXW7-AS1, FCAR, FCER1A, FCER2, FCGR1A, FCGR2A, FCGR2B, FCGR3A, FCGR3B, FCGRT, FCN1, FCN2, FCRL3, FCRL5, FDPS, FECH, FEN1, FEV, FFAR1, FGA, FGB, FGD4, FGF1, FGF2, FGF20,
FGF23, FGFR1, FGFR2, FGFR4, FGG, FGGY, FHOD3, FKBP5, FKBP6, FLG, FLNA, FLNB, FLT1, FLT4, FMN1, FMO3, FMR1, FN1, FN3K, FOLH1, FOLR1, FOXA1, FOXA2, FOXA3, FOXC2,
FOXE1, FOXO1, FOXO3, FOXP2, FOXP3, FPGS, FPR1, FPR2, FRMD3, FRMD4A, FRZB, FSHB, FSHR, FTCDNL1, FTO, FUT1, FUT2, FUT8, FUT9, FZD1, G6PC1, G6PC2, G6PD, GAA, GAB2,
GABBR1, GABPA, GABRA1, GABRA2, GABRA6, GABRB2, GABRB3, GABRG1, GABRG2, GABRG3, GAD1, GAD2, GAK, GALM, GALNS, GALNT11, GAS6, GATA1, GATA2, GC, GCG, GCGR, GCH1, GCK, GCKR,
GCLC, GCLM, GCNT1, GDF15, GDF5, GDF9, GFPT1, GGCX, GGH, GGPS1, GGT1, GH1, GHR, GHRH, GHRHR, GHRL, GHSR, GIGYF2, GIMAP5, GIPR, GIT1, GJA4, GJA5, GJB2, GJD2,
GLA, GLO1, GLP1R, GLT8D1, GLUD2, GNAQ, GNAS, GNB3, GNLY, GNMT, GOT2, GP1BA, GP6, GPC5, GPIHBP1, GPR174, GPR50, GPT, GPX1, GPX3, GPX4, GRB10, GRIA1, GRIA3, GRIK2,
GRIK3, GRIK4, GRIN1, GRIN2A, GRIN2B, GRIN3A, GRK4, GRK5, GRM1, GRM3, GRM7, GRM8, GRN, GSK3B, GSS, GSTA1, GSTA2, GSTA3, GSTA4, GSTA6P, GSTCD, GSTM1, GSTM3, GSTM4, GSTO1,
GSTO2, GSTP1, GSTT1, GSTT2B, GTF2H4, GYPA, GYPC, GYS1, GZMB, H19, H2AX, H2AZ1, H2AZ2, H2BW1, HABP2, HAP1, HAPLN1, HAVCR1, HAVCR2, HBA1, HBB, HBBP1, HBD, HBE1, HBG1,
HBG2, HBS1L, HCK, HCN1, HCN2, HCP5, HCRT, HCRTR1, HCRTR2, HELQ, HERC2, HEY1, HFE, HGF, HHEX, HHIP, HIF1A, HIP1R, HLA-A, HLA-B, HLA-C, HLA-DPA1, HLA-DPB1, HLA-DQA1, HLA-DQA2,
HLA-DQB1, HLA-DRA, HLA-DRB1, HLA-E, HLA-F, HLA-G, HLX, HMBS, HMCN1, HMGA2, HMGB1, HMGCR, HMOX1, HMOX2, HNF1A, HNF1B, HNF4A, HNMT, HNRNPU, HOMER1, HOMER2, HOXA1, HOXA10, HOXB5, HOXD1,
HP, HPDL, HPGDS, HPRT1, HRAS, HRG, HRH1, HRNR, HSD11B1, HSD11B2, HSD17B1, HSD17B2, HSD17B3, HSD3B1, HSD3B2, HSP90AA1, HSP90AA2P, HSP90AB1, HSPA1A, HSPA1B, HSPA1L, HSPA2, HSPA4, HSPA5, HSPA8,
HSPD1, HSPG2, HTN3, HTR1A, HTR1B, HTR2A, HTR2B, HTR2C, HTR3A, HTR3B, HTR3D, HTR4, HTR5A, HTR6, HTRA1, HTRA2, HTT, IAPP, ICAM1, ICAM5, ICOS, ICOSLG, ID3, IDE, IDH1,
IDH2, IDO1, IFI30, IFIH1, IFITM1, IFITM3, IFNA1, IFNA2, IFNAR1, IFNE, IFNG, IFNGR1, IFNL3, IFNL4, IFNLR1, IFNW1, IGF1, IGF1R, IGF2, IGF2BP2, IGF2R, IGFBP3, IGFBP5, IGFL1, IGHE,
IGHG1, IGHV1-69, IGHV4-39, IGKC, IGLC2, IGLC3, IKZF1, IKZF4, IL10, IL10RA, IL10RB, IL12A, IL12B, IL12RB1, IL12RB2, IL13, IL13RA1, IL15, IL15RA, IL16, IL17A, IL17F, IL17RA, IL18, IL18R1,
IL18RAP, IL19, IL1A, IL1B, IL1R1, IL1RN, IL2, IL20, IL21, IL21R, IL22RA1, IL23A, IL23R, IL27, IL2RA, IL2RB, IL3, IL31, IL32, IL36A, IL37, IL3RA, IL4, IL4R, IL5,
IL5RA, IL6, IL6R, IL6ST, IL7, IL7R, IL9, ILF3, IMPA2, IMPDH1, IMPDH2, ING4, INS, INSIG2, INSL3, INSR, INTS6, IRAK1, IRAK4, IRF1, IRF3, IRF4, IRF5, IRF6, IRF7,
IRGM, IRS1, IRS2, IRX4, ITGA2, ITGA2B, ITGA3, ITGA8, ITGAL, ITGAM, ITGAX, ITGB1, ITGB2, ITGB3, ITIH3, ITLN1, ITPA, ITPKC, ITPR3, JAG1, JAK2, JAZF1, JUN, KCNA3, KCNE1,
KCNE4, KCNE5, KCNH2, KCNJ11, KCNJ5, KCNMB1, KCNN3, KCNQ1, KCNQ1OT1, KDR, KEAP1, KEL, KIF1B, KIF24, KIF6, KIR2DL1, KIR2DL2, KIR2DL3, KIR2DL4, KIR2DL5A, KIR2DS2, KIR2DS5, KIR3DL1, KIR3DL2, KIR3DL3,
KISS1, KISS1R, KIT, KITLG, KL, KLB, KLC1, KLF12, KLF14, KLF6, KLHL12, KLK1, KLK2, KLK3, KLK7, KLRC2, KLRK1, KMT2A, KMT5A, KRAS, KRT1, KRT14, KRT5, KRT81, KYNU,
L1CAM, LAMA1, LAMC1, LAPTM4B, LASP1, LBP, LBX1, LCAT, LCE3B, LCE3C, LCT, LDLR, LDLRAP1, LEF1, LEP, LEPQTL1, LEPR, LGALS1, LGALS13, LGALS2, LGALS3, LGALS3BP, LGI4, LHB, LHCGR,
LHX8, LIF, LIG3, LIG4, LILRB1, LIN28A, LINGO1, LIPC, LIPE, LIPG, LITAF, LMAN1, LMNA, LMTK3, LMX1B, LOX, LOXL1, LPA, LPIN1, LPIN2, LPL, LRP1, LRP2, LRP5, LRP6,
LRP8, LRPAP1, LRRK2, LRRTM3, LSP1, LTA, LTA4H, LTBP1, LTC4S, LTF, LUM, LY96, MAD1L1, MAN1B1, MAN2B1, MAOA, MAOB, MAP2K4, MAP2K5, MAP3K1, MAP3K4, MAP4K5, MAPK1, MAPK7, MAPT,
MASP2, MAST3, MATN1, MATN3, MB, MBD4, MBL2, MBP, MC1R, MC2R, MC3R, MC4R, MCF2L, MCF2L2, MCM8, MCPH1, MDM2, MDM4, ME1, ME2, MECOM, MECP2, MED1, MED12, MEF2A,
MEF2C, MEFV, MEIS1, MEIS2, MET, MGMT, MGP, MGST1, MIA3, MICA, MICB, MIF, MINK1, MIOX, MIP, MIR122, MIR125A, MIR133B, MIR135B, MIR137, MIR140, MIR143, MIR146A, MIR148A, MIR149,
MIR151A, MIR155, MIR181A1, MIR182, MIR184, MIR196A1, MIR196A2, MIR206, MIR218-1, MIR219A1, MIR22, MIR27A, MIR27B, MIR30C1, MIR325, MIR337, MIR34B, MIR34C, MIR371A, MIR372, MIR373, MIR423, MIR492, MIR499A, MIR502,
MIR605, MIR608, MIR7-1, MIR7-2, MIR7-3, MIRLET7A1, MLC1, MLH1, MLH3, MLST8, MLXIPL, MME, MMP1, MMP11, MMP12, MMP13, MMP14, MMP2, MMP21, MMP3, MMP7, MMP8, MMP9, MOBP, MOG,
MPHOSPH9, MPL, MPO, MPP7, MPPE1, MPST, MRE11, MRTFA, MS4A2, MS4A6A, MSH2, MSH3, MSH5, MSH6, MSMB, MSR1, MSRA, MSTN, MSX1, MT-ATP6, MT-ATP8, MT-CO2, MT-ND1, MT-ND2, MT-TA,
MT-TK, MT1A, MT2A, MT4, MTA1, MTAP, MTERF1, MTHFD1, MTHFD1L, MTHFR, MTHFS, MTIF3, MTMR9, MTNR1A, MTNR1B, MTOR, MTR, MTRR, MTTP, MTX1, MUC1, MUC19, MUC4, MUC5B, MUC7,
MUTYH, MX1, MYB, MYBPC3, MYC, MYCL, MYD88, MYF5, MYG1, MYH9, MYLIP, MYLK, MYO1D, MYO1G, MYO7A, MYO9B, MYOC, NAA80, NAALAD2, NAMPT, NAT1, NAT2, NBN, NCF2, NCOA3,
NCOA5, NCR3, NCSTN, NDP, NDUFB6, NDUFV2, NEDD4, NEDD4L, NEDD9, NEFL, NEGR1, NEK3, NEUROD1, NEUROG3, NEWENTRY, NF1, NFATC1, NFATC4, NFE2L2, NFKB1, NFKBIA, NFKBIL1, NGB, NGF, NGFR,
NINJ1, NINJ2, NKX2-1, NKX2-3, NLRP1, NLRP2, NLRP3, NMB, NME1, NOD1, NOD2, NOG, NOS1, NOS1AP, NOS2, NOS3, NOTCH1, NOTCH3, NOTCH4, NOVA2, NOX1, NOX5, NPBWR1, NPC1L1, NPHS1,
NPHS2, NPM1, NPPA, NPPB, NPPC, NPR2, NPR3, NPSR1, NPY, NPY1R, NPY2R, NQO1, NQO2, NR1D2, NR1H2, NR1H3, NR1I2, NR3C1, NR3C2, NR4A2, NR5A1, NRF1, NRG1, NRGN, NRXN1,
NRXN3, NTF3, NTNG1, NTRK1, NTRK2, NTSR1, NUDT1, OAS1, OAZ1, OCA2, OGG1, OLFM4, OLR1, OPA1, OPN4, OPRD1, OPRL1, OPRM1, OPTN, ORAI1, ORM1, ORMDL3, OSBPL10, OSCP1, OTC,
OTSC1, OTUD3, OXT, OXTR, P2RX7, P2RY1, P2RY12, P2RY2, PABPN1, PACSIN2, PADI4, PAFAH1B1, PAH, PAPPA, PAPPA2, PARD6A, PARK7, PARP1, PAX4, PAX9, PCA3, PCCA, PCDH1, PCDH11X, PCGF2,
PCK1, PCLO, PCMT1, PCNA, PCSK1, PCSK1N, PCSK9, PDC, PDCD1, PDCD6, PDCD6IP, PDE4D, PDE5A, PDE8A, PDE8B, PDGFB, PDGFD, PDGFRA, PDLIM5, PDX1, PDYN, PECAM1, PEMT, PER1, PER2,
PER3, PEX1, PFN1, PGAM4, PGC, PGF, PGR, PHB1, PHB1P3, PHEX, PHF11, PHLDB2, PHLPP2, PHOX2A, PHOX2B, PIAS3, PIAS4, PICALM, PICK1, PIK3CA, PIK3R1, PIN1, PINK1, PIP4K2A, PITX1,
PITX2, PITX3, PIWIL1, PKNOX1, PLA1A, PLA2G10, PLA2G2D, PLA2G2E, PLA2G4A, PLA2G4C, PLA2G5, PLA2G7, PLAT, PLAU, PLAUR, PLCE1, PLCH1, PLCL1, PLIN1, PLIN2, PLIN4, PLK1, PMEL, PML, PMM2,
PNMT, PNP, PNPLA3, PNPLA6, PNPO, POLB, POLG, POLK, POLR1G, POLR1H, POMC, PON1, PON2, POR, POU2AF1, POU2F1, POU5F1, PPARA, PPARD, PPARG, PPARGC1A, PPARGC1B, PPIA, PPP1R10, PPP1R13L,
PPP1R17, PPP1R1A, PPP1R3A, PPP2R1A, PPP2R2B, PPP3CA, PPP3CB, PPP3CC, PPP3R1, PRCP, PRDM1, PRDM16, PRDM2, PRDM9, PRF1, PRKAA1, PRKACB, PRKAG2, PRKCA, PRKCB, PRKCG, PRKCH, PRKDC, PRKN, PRL,
PRLR, PRNP, PRO2268, PROC, PROCR, PROM1, PROS1, PROSER1, PROX1, PROZ, PRRC2A, PRSS1, PRSS2, PRSS3P2, PRSS8, PSCA, PSEN1, PSEN2, PSIP1, PSMA6, PSMB7, PSMB8, PSMB9, PTCH1, PTCSC3,
PTEN, PTGDR, PTGDR2, PTGDS, PTGER2, PTGER3, PTGES2, PTGFR, PTGIR, PTGIS, PTGS1, PTGS2, PTN, PTPN1, PTPN11, PTPN2, PTPN22, PTPRA, PTPRB, PTPRC, PTPRCAP, PTPRD, PTX3, PXK, RAC1,
RAD18, RAD23B, RAD51, RAD51B, RAD51D, RAD52, RAD54L, RAET1E, RAET1L, RAN, RAPGEF1, RARB, RARRES2, RASGRP3, RASSF1, RASSF4, RAVER2, RBFOX2, RBL1, RBP4, RECQL5, RELN, REN, REST, RET,
RETN, RFC1, RGS2, RGS4, RHO, RIGI, RIOX2, RNASE2, RNASE3, RNASEL, RNF123, RNF186, RNF7, RNLS, RNPS1, ROBO2, ROCK2, RORA, ROS1, RPH3A, RPS6KB1, RPTOR, RRAS, RRM1, RSPO3,
RSPO4, RTEL1, RTN4, RUNX1, RUNX2, RUNX3, RXRA, RXRB, RXRG, RYR1, RYR2, S100A2, S100B, SAA1, SAT1, SCAP, SCARB1, SCARB2, SCGB1A1, SCGB3A2, SCN10A, SCN1A, SCN1B, SCN5A, SCN9A,
SCNN1A, SCNN1G, SDHB, SDHC, SDHD, SDK1, SEC14L2, SEC14L4, SEL1L, SELE, SELENOP, SELENOS, SELL, SELP, SELPLG, SEMA3A, SEMA5A, SERBP1, SERPINA1, SERPINA10, SERPINA12, SERPINA13P, SERPINA3, SERPINA4, SERPINA6,
SERPINA7, SERPINB2, SERPINB3, SERPINB7, SERPINC1, SERPINE1, SERPINE2, SERPINF1, SERPINF2, SERPING1, SFRP4, SFTPA1, SFTPA2, SFTPB, SFTPD, SGCD, SGCG, SH2B1, SH2B3, SH2D1A, SH3PXD2A, SHBG, SHC3, SHMT1, SIAH2,
SIGLEC9, SIGMAR1, SIPA1, SIRT1, SIRT2, SKAP1, SKI, SLC10A1, SLC11A1, SLC11A2, SLC12A2, SLC12A3, SLC13A2, SLC15A1, SLC15A2, SLC15A4, SLC16A1, SLC16A2, SLC18A1, SLC19A1, SLC19A2, SLC1A1, SLC1A2, SLC22A1, SLC22A12,
SLC22A2, SLC22A4, SLC22A5, SLC22A6, SLC22A8, SLC22A9, SLC24A2, SLC24A5, SLC25A12, SLC26A6, SLC26A9, SLC27A5, SLC27A6, SLC29A1, SLC29A3, SLC2A1, SLC2A10, SLC2A14, SLC2A9, SLC30A8, SLC37A4, SLC39A2, SLC39A6, SLC40A1, SLC45A2,
SLC47A1, SLC52A3, SLC5A7, SLC6A1, SLC6A14, SLC6A2, SLC6A3, SLC6A4, SLC6A9, SLC7A1, SLC9A3, SLCO1B1, SLCO1B3, SLCO2B1, SMAD2, SMAD3, SMAD7, SMARCA2, SMOC2, SMPD1, SMYD3, SNAP25, SNCA, SOAT1, SOAT2,
SOCS1, SOCS2, SOCS3, SOCS5, SOD1, SOD2, SOD3, SORBS1, SORD, SORL1, SORT1, SOS2, SOX10, SOX17, SOX2, SOX5, SOX8, SP1, SP110, SP4, SPARC, SPI1, SPINK1, SPINK5, SPINK7,
SPNS1, SPP1, SPTBN5, SRD5A2, SREBF1, SREBF2, SRY, SSPN, SST, SSTR2, SSTR5, ST3GAL4, ST6GAL1, STAR, STAT1, STAT3, STAT4, STAT6, STH, STK10, STK11, STK39, STMN1, STRA6, STS,
STUB1, STX1A, STXBP4, SULF1, SULF2, SULT1A1, SULT1E1, SUMO4, SUV39H2, SYN2, SYN3, SYNE1, SYNM, TAAR6, TAB2, TAC3, TAC4, TACR1, TAF1, TAGAP, TAP1, TAP2, TAPBP, TAS1R3, TAS2R13,
TAS2R38, TAS2R43, TAX1BP1, TBX21, TBX3, TBXA2R, TBXAS1, TCF4, TCF7, TCF7L2, TCIRG1, TCN2, TDO2, TDP1, TECTB, TEF, TEK, TENT5A, TERT, TF, TFAM, TFAP2B, TFCP2, TFPI, TGFA,
TGFB1, TGFB2, TGFB3, TGFBR1, TGFBR2, TH, THBD, THBS1, THBS2, THBS4, THRA, THSD4, TICAM1, TIMD4, TIMP1, TIMP2, TIMP3, TIMP4, TIPARP, TIRAP, TKT, TKTL1, TLR1, TLR10, TLR2,
TLR3, TLR4, TLR5, TLR6, TLR7, TLR8, TLR9, TMC8, TMEM106B, TMEM70, TMEM8B, TMPRSS11A, TMPRSS2, TMPRSS6, TNF, TNFAIP2, TNFAIP3, TNFAIP6, TNFAIP8, TNFRSF10A, TNFRSF10B, TNFRSF11B, TNFRSF13B, TNFRSF1A, TNFRSF1B,
TNFRSF4, TNFRSF6B, TNFSF10, TNFSF11, TNFSF13, TNFSF13B, TNFSF15, TNFSF4, TNFSF8, TNIP1, TNNI1, TNRC6A, TNS1, TOMM40, TOPBP1, TOR1A, TOX3, TP53, TP53BP1, TP53BP2, TP63, TP73, TPH1, TPH2, TPM1,
TPMT, TRAF1, TRAF3, TRAF3IP2, TRB, TRBV20-1, TRBV3-1, TRD, TREM1, TREX1, TRG, TRHR, TRIB3, TRIM21, TRIM5, TRMU, TRPC6, TRPM5, TRPM7, TRPM8, TRPV1, TRPV4, TRPV6, TSC1, TSC2,
TSHR, TSLP, TSPO, TTR, TUBB1, TXN, TXN2, TYK2, TYMS, UBD, UBE2E2, UBE2I, UBE2L3, UBE3A, UBE3C, UBQLN1, UCHL1, UCMA, UCP1, UCP2, UCP3, UFD1, UGT1A, UGT1A1, UGT1A10,
UGT1A4, UGT1A6, UGT1A7, UGT1A8, UGT1A9, UGT2B10, UGT2B15, UGT2B17, UGT2B7, UHRF2, ULBP3, ULK1, ULK4, UMOD, UMPS, UNC13A, UNC13B, USF1, USP9Y, UTS2, VAMP8, VAX2, VCAM1, VDR, VEGFA,
VEGFC, VEGFD, VHL, VIP, VIPR1, VKORC1, VLDLR, VSX1, VTCN1, VTN, VWF, WAS, WDR1, WDR36, WFS1, WNK1, WNK4, WNT10B, WNT3A, WRN, WT1, WWC1, XBP1, XCL2, XIAP,
XPA, XPC, XPNPEP2, XPO5, XRCC1, XRCC2, XRCC3, XRCC4, XRCC5, XRCC6, XRCC6P5, XYLT1, YWHAB, YWHAE, YWHAZ, YY1, ZBTB17, ZBTB20, ZC3HC1, ZDHHC8, ZFAT, ZFHX3, ZFP36, ZNF410, ZNF512B,
ZNF804A, ZPR1
